Organism: Saccharomyces cerevisiae
Source: TFLink, small- and large-scale evidence

Targets (248):
AAR2, AAT2, ACO2, ADK1, ADY4, AGE1, AIM25, ALD5, AMD2, API2, APS3, ARA2, ARG80, ARO3, ARO8, ASI1, ASN1, ATG31, ATP1, AVT1, BCH2, BMT5, BOP3, BUD19, BUD22,
BUD31, BUR6, CAF40, CAT2, CBT1, CDC26, CDC42, CGR1, CIT1, CIT2, CIT3, CLB5, CLB6, CLU1, COG8, COQ6, COS4, CRH1, CTK2, CTO1, CTR2, CYR1, DCD1, DCV1, DFR1,
DUR1, ECM15, EGH1, ERG26, ERP2, FAR3, FCF1, FSF1, FYV6, GAL1, GAL10, GAL7, GCD6, GCN20, GCN4, GIS4, GLD1, GLY1, GMC1, GND2, GPD2, GPH1, HAA1, HIS2, HIT1,
HMS2, HPF1, HTB2, IDH1, IES6, IMD2, KAE1, KEX1, KRE33, KRE6, LAG2, LDB16, LOC1, LYS9, MAD1, MAM3, MCD4, MCM3, MDM38, MDV1, MET14, MET17, MIC19, MIM1, MIP6,
MLH2, MNT3, MRPL3, MRPS35, MSH4, MSP1, MSS1, MTC7, MUD1, NCE103, NDJ1, NMA1, NOC4, NOT5, NPR3, NUP2, NUP60, OST5, PAN1, PAU3, PAU4, PAU6, PEX25, PEX27, PFS1,
PGM1, PHO4, PMA1, PMD1, PMT7, PRE1, PRK1, PSH1, PUB1, REC8, RGI2, RHB1, RKR1, RNH203, RNP1, RPA135, RPA34, RPL13B, RPL21B, RPL30, RPL33B, RPS16A, RPS19A, RPS4A, RPT2,
RRN11, RRP6, RSM26, SAT4, SBP1, SEC7, SES1, SFC1, SGO1, SGT2, SLP1, SNQ2, SNX4, SOP4, SPO19, SPT7, SSM4, SSN8, STE6, STP22, SUN4, TCB1, TDA2, TDH2, TEN1,
TFC3, THI20, THI21, THI4, TIF4631, TIM10, TIM13, TRS31, TSR4, TUB3, TY1A-A, TY1A-DR2, TY1A-DR3, TY1A-DR4, TY1A-DR5, TY1A-GR2, TY1A-GR3, TY1A-JR2, TY1A-LR3, TY1A-LR4, TY1A-ML1, TY1A-ML2, TY1A-NL1, TY1A-OL, TY1A-PL,
TY1A-PR1, TY1A-PR3, TY1B-DR3, TY1B-DR4, TY1B-DR5, TY1B-GR2, TY1B-GR3, TY1B-JR2, TY1B-LR3, TY1B-ML1, TY1B-ML2, TY1B-NL1, TY1B-OL, TY1B-PL, TY1B-PR1, TY1B-PR3, TY2A-C, TY2A-DR1, TY2A-F, TY2A-OR1, TY2B-C, TY2B-DR1, TY2B-F, TY2B-OR1, TY3A-G,
TY3B-G, TYW3, UBC8, UBX6, UFO1, URA4, UTH1, UTP20, UTP22, UTR5, VMA13, VMA3, VMA9, VOA1, VPS71, VPS8, YGK1, YOP1, YRF1-3, YRF1-5, YRF1-6, YTM1, YVC1

Transcription factor: RAD52 (recombinase RAD52)
